VANOXERINE
Homo sapiens, DGIdb

Targets (21):
- ADORA3 (adenosine A3 receptor): TTD
- AR (androgen receptor): DTC
- ATAD5 (ATPase family AAA domain containing 5): DTC
- ATXN2 (ataxin 2): DTC
- CBX1 (chromobox 1): DTC
- CYP2C19 (cytochrome P450 family 2 subfamily C member 19): DTC
- CYP2C9 (cytochrome P450 family 2 subfamily C member 9): DTC
- CYP2D6 (cytochrome P450 family 2 subfamily D member 6 (gene/pseudogene)): DTC
- GMNN (geminin DNA replication inhibitor): DTC
- HTT (huntingtin): DTC
- KCNH2 (potassium voltage-gated channel subfamily H member 2): DTC
- KDM4A (lysine demethylase 4A): DTC
- MPHOSPH8 (M-phase phosphoprotein 8): DTC
- MTOR (mechanistic target of rapamycin kinase): DTC
- NFE2L2 (NFE2 like bZIP transcription factor 2): DTC
- OPN4 (opsin 4): TTD
- PPARD (peroxisome proliferator activated receptor delta): DTC
- RGS4 (regulator of G protein signaling 4): DTC
- SLC6A3 (solute carrier family 6 member 3): inhibitor; GuideToPharmacology
- THPO (thrombopoietin): DTC
- TP53 (tumor protein p53): DTC
